Organism: Mus musculus
Source: miEAA, miRTarBase mature

microRNAs (9):
mmu-miR-329-3p, mmu-miR-466f-3p, mmu-miR-466q, mmu-miR-3085-3p, mmu-miR-6407, mmu-miR-669c-3p, mmu-miR-3064-5p, mmu-miR-362-3p, mmu-miR-467f

microRNA set: Rbbp8nl
